# protein C inhibitor-coagulation factor XI complex

Organism: Sus scrofa
Source: Gene Ontology annotations
Aspect: cellular component
Evidence codes: IEA electronic annotation

A heterodimeric protein complex that contains protein C inhibitor (SERPINA5) and coagulation factor XI (F11); formation of the complex inhibits the serine protease activity of coagulation factor XI.

Genes annotated directly (1):
- SERPINA5 (serpin family A member 5): part of, IEA

Identifier: GO:0097183
Synonyms: PCI-coagulation factor XI complex; plasma serine protease inhibitor-coagulation factor XI complex; protein C inhibitor-F11 complex; serpin A5-coagulation factor XI complex; SERPINA5-coagulation factor XI complex
Parent terms: is a serine protease inhibitor complex
